GO term: meiotic chromosome segregation
Species: Caenorhabditis elegans
Database: Gene Ontology annotations
Description: The process in which genetic material, in the form of chromosomes, is organized into specific structures and then physically separated and apportioned to two or more sets during M phase of the meiotic cell cycle.
Identifier: GO:0045132
Parent terms: is a nuclear chromosome segregation; is a meiotic cell cycle process; part of meiotic nuclear division
Child terms with annotated genes: male meiosis chromosome segregation (11); meiotic chromosome movement towards spindle pole (5); homologous chromosome segregation (27); meiotic sister chromatid segregation (9); meiotic spindle elongation (1); meiotic chromosome separation (13); meiotic metaphase chromosome alignment (6); meiotic spindle assembly (2)
Aspect: biological process
Evidence codes: IBA biological aspect of ancestor; IGI genetic interaction; IMP mutant phenotype; NAS non-traceable author statement

Genes annotated directly (35):
- apc-11 (Anaphase-promoting complex subunit 11): involved in, IMP PMID:11861581
- atl-1 (Serine/threonine-protein kinase ATR;non-specific serine/threonine protein kinase): involved in, IMP PMID:11016841
- capg-1 (Condensin complex subunit capg-1): involved in, NAS PMID:19119011
- capg-2 (CAP-G condensin subunit): involved in, NAS PMID:19119011
- cep-1 (Transcription factor cep-1): involved in, IMP PMID:11557844
- csc-1 (Chromosome segregation and cytokinesis defective protein 1): involved in, IMP PMID:12707312
- dpy-26 (Condensin complex subunit dpy-26): involved in, NAS PMID:19119011; IMP PMID:8939869
- dpy-28 (Condensin complex subunit 1): involved in, NAS PMID:19119011
- eri-1 (3'-5' exonuclease eri-1): involved in, IMP PMID:14961122
- gcna-1 (Germ cell nuclear acidic-1 protein): involved in, IMP PMID:27718356
- hcp-6 (Condensin-2 complex subunit hcp-6): involved in, NAS PMID:19119011
- him-10 (Kinetochore protein Nuf2 homolog): involved in, IMP PMID:11402066; IBA
- him-3 (HORMA domain-containing protein): involved in, NAS PMID:29521627
- him-5 (High Incidence of Males (increased X chromosome loss)): involved in, IMP PMID:17248881
- him-8 (C2H2-type domain-containing protein): involved in, IMP PMID:16360035; IBA
- htp-1 (HORMA domain-containing protein): involved in, NAS PMID:29521627
- htp-2 (HORMA domain-containing protein): involved in, NAS PMID:29521627
- htp-3 (HORMA domain-containing protein): involved in, NAS PMID:29521627
- kle-2 (Condensin-2 complex subunit kle-2): involved in, NAS PMID:19119011
- mix-1 (Mitotic chromosome and X-chromosome-associated protein mix-1): involved in, NAS PMID:19119011
- plk-1 (Serine/threonine-protein kinase plk-1): involved in, IMP PMID:10660671
- pzf-1 (Paired zinc finger protein 1): involved in, IGI with mpk-1 PMID:17096596
- rde-2 (CABIT domain-containing protein;SH2 domain-containing protein): involved in, IMP PMID:10535731
- rde-3 (PAP-associated domain-containing protein): involved in, IMP PMID:10535731
- smc-4 (Structural maintenance of chromosomes protein 4): involved in, NAS PMID:19119011
- syp-2 (Biogenesis of lysosome-related organelles complex 1 subunit 1): involved in, IMP PMID:12967565; NAS PMID:29521627
- syp-3 (Synaptonemal complex protein 3): involved in, IMP PMID:17565948; NAS PMID:29521627
- syp-4 (Synaptonemal complex protein 4): involved in, NAS PMID:29521627
- syp-5 (ING domain-containing protein;PH domain-containing protein): involved in, NAS PMID:29521627
- szy-20 (SUZ domain-containing protein;Suppressor of zyg-1 protein 20): involved in, IMP PMID:17446307
- zhp-3 (Zip homologous protein 3): involved in, IMP PMID:18949042; NAS PMID:29521627
- zhp-4 (Zip homologous protein 4): involved in, NAS PMID:29521627
- zim-1 (C2H2-type domain-containing protein): involved in, IBA
- zim-2 (C2H2-type domain-containing protein): involved in, IBA
- zim-3 (C2H2-type domain-containing protein): involved in, IBA

Complexes and other annotated entities (4):
- ZHP-3-ZHP-4 meiotic pro-crossover complex: involved in, NAS PMID:29521627
- Condensin II complex: involved in, NAS PMID:19119011
- Synaptonemal complex: involved in, NAS PMID:29521627
- Condensin I complex: involved in, NAS PMID:19119011

Further genes annotated to more specific terms (46):
cyb-3, T16G12.7, scc-1, hcp-2, rec-8, cul-2, F25B3.4, knl-1, spe-6, ify-1, him-6, lis-1, zhp-1, slx-1, klp-18, rbx-1, pph-4.1, ZK354.9, gsp-3, sep-1, bub-1, zyg-11, F52H3.6, gei-17, him-14,
smz-1, xpf-1, ZK430.5, gskl-1, C09H5.7, spd-3, pph-1, cls-2, klp-7, R06C7.2, gsp-4, smz-2, zhp-2, rmif-2, hcp-1, elc-1, fcd-2, msh-5, top-3A, brc-1, rmh-1
